Organism: Mus musculus
Source: miEAA, miRTarBase mature

microRNAs (1):
- mmu-miR-7b-5p

microRNA set: Slc12a9
